Organism: Homo sapiens
Source: Harmonizome dataset HuGE Navigator Gene-Phenotype Associations
Set type: phenotype
Association: gene-phenotype associations by automated GWAS curation
Measurement: genetic association by text-mining

Genes (127):
- TNFRSF10A (TNF receptor superfamily member 10a)
- IL1B (interleukin 1 beta)
- MMP10 (matrix metallopeptidase 10)
- LRP4 (LDL receptor related protein 4)
- NOD2 (nucleotide binding oligomerization domain containing 2)
- IL4R (interleukin 4 receptor)
- TOPBP1 (DNA topoisomerase II binding protein 1)
- ZNF169 (zinc finger protein 169)
- FOXN1 (forkhead box N1)
- TLR4 (toll like receptor 4)
- MGMT (O-6-methylguanine-DNA methyltransferase)
- CX3CR1 (C-X3-C motif chemokine receptor 1)
- NQO1 (NAD(P)H quinone dehydrogenase 1)
- TYR (tyrosinase)
- TLR9 (toll like receptor 9)
- CCR5 (C-C motif chemokine receptor 5)
- STAT5A (signal transducer and activator of transcription 5A)
- XRCC1 (X-ray repair cross complementing 1)
- SLC19A1 (solute carrier family 19 member 1)
- HLA-C (major histocompatibility complex, class I, C)
- HLA-B (major histocompatibility complex, class I, B)
- FHL5 (four and a half LIM domains 5)
- BRCA2 (BRCA2 DNA repair associated)
- IL1RN (interleukin 1 receptor antagonist)
- INHBC (inhibin subunit beta C)
- MYD88 (MYD88 innate immune signal transduction adaptor)
- TNFRSF1B (TNF receptor superfamily member 1B)
- CXCL12 (C-X-C motif chemokine ligand 12)
- MSH2 (mutS homolog 2)
- CBS (cystathionine beta-synthase)
- RAC2 (Rac family small GTPase 2)
- KLRC4 (killer cell lectin like receptor C4)
- FCGR3A (Fc gamma receptor IIIa)
- TLR1 (toll like receptor 1)
- CYP3A4 (cytochrome P450 family 3 subfamily A member 4)
- IRF4 (interferon regulatory factor 4)
- STAT1 (signal transducer and activator of transcription 1)
- TLR2 (toll like receptor 2)
- NBN (nibrin)
- SEC23B (SEC23 homolog B, COPII component)
- EPHX1 (epoxide hydrolase 1)
- CCR2 (C-C motif chemokine receptor 2)
- IL2 (interleukin 2)
- NAT2 (N-acetyltransferase 2)
- LAMA2 (laminin subunit alpha 2)
- TNFRSF1A (TNF receptor superfamily member 1A)
- IL10RA (interleukin 10 receptor subunit alpha)
- RFC1 (replication factor C subunit 1)
- ERCC6 (ERCC excision repair 6, chromatin remodeling factor)
- JAK3 (Janus kinase 3)
- TNFSF13B (TNF superfamily member 13b)
- TCN2 (transcobalamin 2)
- IL12RB1 (interleukin 12 receptor subunit beta 1)
- IL12A (interleukin 12A)
- ESPL1 (extra spindle pole bodies like 1, separase)
- KRT1 (keratin 1)
- MTR (5-methyltetrahydrofolate-homocysteine methyltransferase)
- HLA-DRB1 (major histocompatibility complex, class II, DR beta 1)
- BMF (Bcl2 modifying factor)
- CYP3A5 (cytochrome P450 family 3 subfamily A member 5)
- STAT3 (signal transducer and activator of transcription 3)
- CPA4 (carboxypeptidase A4)
- IFNG (interferon gamma)
- POLB (DNA polymerase beta)
- GSTM1 (glutathione S-transferase mu 1)
- TNFSF10 (TNF superfamily member 10)
- ABCB1 (ATP binding cassette subfamily B member 1)
- HFE (homeostatic iron regulator)
- CD5 (CD5 molecule)
- TYMS (thymidylate synthetase)
- GTF2E1 (general transcription factor IIE subunit 1)
- FN1 (fibronectin 1)
- CD14 (CD14 molecule)
- IL10 (interleukin 10)
- IL1A (interleukin 1 alpha)
- CYP2B6 (cytochrome P450 family 2 subfamily B member 6)
- GSTT1 (glutathione S-transferase theta 1)
- SHMT1 (serine hydroxymethyltransferase 1)
- XRCC2 (X-ray repair cross complementing 2)
- MC4R (melanocortin 4 receptor)
- DHFR (dihydrofolate reductase)
- GSTP1 (glutathione S-transferase pi 1)
- IL18 (interleukin 18)
- CYP2C9 (cytochrome P450 family 2 subfamily C member 9)
- ABCG2 (ATP binding cassette subfamily G member 2 (JR blood group))
- TNFRSF13B (TNF receptor superfamily member 13B)
- ZNF527 (zinc finger protein 527)
- CD38 (CD38 molecule)
- ENPP5 (ectonucleotide pyrophosphatase/phosphodiesterase family member 5)
- THBS1 (thrombospondin 1)
- IL4 (interleukin 4)
- ERCC5 (ERCC excision repair 5, endonuclease)
- IL6R (interleukin 6 receptor)
- HLA-DQB1 (major histocompatibility complex, class II, DQ beta 1)
- CCL5 (C-C motif chemokine ligand 5)
- HLA-A (major histocompatibility complex, class I, A)
- IL16 (interleukin 16)
- HIPK4 (homeodomain interacting protein kinase 4)
- SH2D1A (SH2 domain containing 1A)
- USP47 (ubiquitin specific peptidase 47)
- UGT1A1 (UDP glucuronosyltransferase family 1 member A1)
- ALDH1A1 (aldehyde dehydrogenase 1 family member A1)
- TNF (tumor necrosis factor)
- IL6 (interleukin 6)
- CYP2C19 (cytochrome P450 family 2 subfamily C member 19)
- NR1I2 (nuclear receptor subfamily 1 group I member 2)
- ABCC2 (ATP binding cassette subfamily C member 2)
- TP53 (tumor protein p53)
- LILRA4 (leukocyte immunoglobulin like receptor A4)
- MTRR (5-methyltetrahydrofolate-homocysteine methyltransferase reductase)
- SOCS1 (suppressor of cytokine signaling 1)
- PON1 (paraoxonase 1)
- LRP2 (LDL receptor related protein 2)
- STAT6 (signal transducer and activator of transcription 6)
- ATM (ATM serine/threonine kinase)
- BRCA1 (BRCA1 DNA repair associated)
- CYP1A2 (cytochrome P450 family 1 subfamily A member 2)
- TLR5 (toll like receptor 5)
- CPT2 (carnitine palmitoyltransferase 2)
- APOE (apolipoprotein E)
- IL19 (interleukin 19)
- MDM2 (MDM2 proto-oncogene)
- MPO (myeloperoxidase)
- JAK2 (Janus kinase 2)
- FAS (Fas cell surface death receptor)
- XRCC3 (X-ray repair cross complementing 3)
- MTHFR (methylenetetrahydrofolate reductase)

Set: Lymphoma
A hematologic cancer that affects lymphocytes that reside in the lymphatic system and in blood-forming organs. (Human Disease Ontology, DOID_0060058)
